# early endosome to Golgi transport

Organism: Canis lupus familiaris
Source: Gene Ontology annotations
Aspect: biological process
Evidence codes: IBA biological aspect of ancestor; IEA electronic annotation

The directed movement of substances from early endosomes to the Golgi.

Genes annotated directly (4):
- TRAPPC10 (trafficking protein particle complex subunit 10): involved in, IBA; IEA
- TRAPPC2L (trafficking protein particle complex subunit 2L): involved in, IBA
- SNX8 (sorting nexin 8): involved in, IBA; IEA
- TRAPPC9 (trafficking protein particle complex subunit 9): involved in, IBA

Genes annotated directly: involved in, IEA (8):
ARL8B BLTP3B EHD3 RAB4B RAB6A SNX1 SNX2 STX5

Identifier: GO:0034498
Synonyms: PGE to Golgi transport; post-Golgi endosome to Golgi transport
Parent terms: is a retrograde transport, endosome to Golgi; is a Golgi vesicle transport
